Organism: Danio rerio
Source: ZFIN single-gene phenotypes, by affected structure or process
Aspect: biological process

Genes whose perturbation gives this phenotype (2):
- plk1 (polo-like kinase 1 (Drosophila)): (disrupted) WT + MO2-plk1 ZDB-PUB-100621-32; (disrupted) snu1Tg + MO2-plk1 ZDB-PUB-100621-32
- ncapg (non-SMC condensin I complex, subunit G): (disrupted) ncapg<s105/s105> (TL) ZDB-PUB-090716-9

Phenotype: mitotic sister chromatid separation
The process in which sister chromatids are physically detached from each other during mitosis.
Identifier: GO:0051306
Synonyms: mitotic sister chromatid resolution; sister chromatid separation during mitosis
Parent terms: is a chromosome separation; is a mitotic cell cycle process; part of mitotic sister chromatid segregation
